Organism: Mus musculus
Source: Gene Ontology annotations
Aspect: biological process
Evidence codes: IDA direct assay; TAS traceable author statement

Genes annotated directly (2):
- Cited1 (Cbp/p300-interacting transactivator with Glu/Asp-rich carboxy-terminal domain 1): involved in, IDA PMID:9811838
- Jak3 (Janus kinase 3): involved in, TAS PMID:7594533

Further genes annotated to more specific terms (7):
Il9, Stat3, Stat1, Il9r, Jak1, Il2rg, Stat5a

GO term: response to interleukin-9
Any process that results in a change in state or activity of a cell or an organism (in terms of movement, secretion, enzyme production, gene expression, etc.) as a result of an interleukin-9 stimulus.
Identifier: GO:0071104
Synonyms: response to IL-9
Parent terms: is a response to cytokine
Child terms with annotated genes: cellular response to interleukin-9 (8)
